# inorganic diphosphate phosphatase activity

Organism: Xenopus tropicalis
Source: Gene Ontology annotations
Aspect: molecular function
Evidence codes: IBA biological aspect of ancestor; IEA electronic annotation

Catalysis of the reaction: diphosphate + H2O = H+ + 2 phosphate.

Genes annotated directly (4):
- lhpp (phospholysine phosphohistidine inorganic pyrophosphate phosphatase): enables, IEA; IBA
- ppa2 (pyrophosphatase (inorganic) 2): enables, IEA; IBA
- ppa1 (pyrophosphatase (inorganic) 1): enables, IEA; IBA
- nav2 (neuron navigator 2): enables, IEA

Identifier: GO:0004427
Synonyms: inorganic diphosphatase activity
Parent terms: is a pyrophosphatase activity
